Organism: Homo sapiens
Source: Probes & Drugs

Targets (4):
- AMPC: biochemical pActivity 4.25
- OPRD1 (opioid receptor delta 1): antagonist, partial agonist; biochemical pActivity 6.24; cellular pActivity 6.24
- OPRK1 (opioid receptor kappa 1): agonist; biochemical pActivity 7.45; cellular pActivity 7.36
- OPRM1 (opioid receptor mu 1): agonist; drug target

Compound: nalbuphine
